Organism: Candida dubliniensis CD36
Source: Gene Ontology annotations
Aspect: biological process
Evidence codes: IEA electronic annotation

Genes annotated directly (1):
- DBF2 (serine/threonine-protein kinase): acts upstream of or within, IEA

GO term: positive regulation of nuclear migration during mitotic telophase
Any process that activates or increases the frequency, rate or extent of nuclear migration during mitotic telophase.
Identifier: GO:1902854
Synonyms: up regulation of nuclear migration during mitotic telophase; up-regulation of nuclear migration during mitotic telophase; upregulation of nuclear migration during mitotic telophase
Parent terms: is a positive regulation of nuclear migration along microtubule; is a regulation of nuclear migration during mitotic telophase
Regulates: positively regulates nuclear migration during mitotic telophase
